GO term: tricellular tight junction assembly
Species: Macaca mulatta
Database: Gene Ontology annotations
Description: The aggregation, arrangement and bonding together of a set of components to form a tricellular tight junction.
Identifier: GO:1904274
Synonyms: tricellular tight junction formation
Parent terms: is a tight junction assembly
Aspect: biological process
Evidence codes: IBA biological aspect of ancestor; IEA electronic annotation

Genes annotated directly (2):
- ILDR1 (immunoglobulin like domain containing receptor 1): involved in, IEA
- LSR (lipolysis stimulated lipoprotein receptor): involved in, IBA; IEA
